regulation of natural killer cell cytokine production
Bos taurus, Gene Ontology annotations

Any process that modulates the frequency, rate, or extent of natural killer cell cytokine production.

Identifier: GO:0002727
Synonyms: regulation of NK cell cytokine production
Parent terms: is a regulation of natural killer cell mediated immunity; is a regulation of cytokine production involved in immune response
Regulates: regulates natural killer cell cytokine production
Child terms with annotated genes: positive regulation of natural killer cell cytokine production (2)
Aspect: biological process
Evidence codes: IEA electronic annotation

Genes annotated directly (1):
- CALHM6 (calcium homeostasis modulator family member 6): involved in, IEA

Further genes annotated to more specific terms (2):
- CD226 (CD226 molecule)
- CLNK (cytokine dependent hematopoietic cell linker)
